Downregulation of ERBB4 signaling
Homo sapiens, miEAA, miRPathDB Reactome mature

microRNAs (13):
hsa-miR-130a-3p, hsa-miR-130b-3p, hsa-miR-301a-3p, hsa-miR-301b-3p, hsa-miR-3666, hsa-miR-4295, hsa-miR-454-3p, hsa-miR-488-3p, hsa-miR-615-3p, hsa-miR-651-3p, hsa-miR-653-5p, hsa-miR-6716-5p, hsa-miR-6730-5p
